Organism: Homo sapiens
Source: miEAA, GO Annotations indirect mature

microRNAs (111):
- hsa-miR-214-3p
- hsa-miR-1321
- hsa-miR-501-5p
- hsa-miR-1302
- hsa-miR-6758-5p
- hsa-miR-4756-5p
- hsa-miR-5787
- hsa-miR-6827-5p
- hsa-miR-6499-3p
- hsa-miR-15b-5p
- hsa-miR-762
- hsa-miR-6832-5p
- hsa-miR-615-3p
- hsa-miR-4530
- hsa-miR-4298
- hsa-miR-6876-3p
- hsa-miR-4739
- hsa-miR-4652-5p
- hsa-miR-1228-5p
- hsa-miR-4648
- hsa-miR-4790-3p
- hsa-miR-4801
- hsa-miR-5003-5p
- hsa-miR-4505
- hsa-miR-877-3p
- hsa-miR-1233-5p
- hsa-miR-4721
- hsa-miR-4693-3p
- hsa-miR-5001-5p
- hsa-miR-4723-5p
- hsa-miR-5698
- hsa-miR-3178
- hsa-miR-6873-5p
- hsa-miR-4716-3p
- hsa-miR-93-3p
- hsa-miR-139-3p
- hsa-miR-5192
- hsa-miR-181d-5p
- hsa-miR-6794-5p
- hsa-miR-149-3p
- hsa-miR-3200-3p
- hsa-miR-5591-5p
- hsa-miR-186-5p
- hsa-miR-185-5p
- hsa-miR-4486
- hsa-miR-6716-5p
- hsa-miR-335-5p
- hsa-miR-193b-3p
- hsa-miR-3117-5p
- hsa-miR-6510-5p
- hsa-miR-485-5p
- hsa-miR-4492
- hsa-miR-3135b
- hsa-miR-6883-5p
- hsa-miR-7113-5p
- hsa-miR-1909-3p
- hsa-miR-4524a-3p
- hsa-miR-185-3p
- hsa-miR-939-5p
- hsa-miR-4300
- hsa-miR-6893-3p
- hsa-miR-1238-5p
- hsa-miR-455-3p
- hsa-miR-4641
- hsa-miR-155-5p
- hsa-miR-3675-5p
- hsa-miR-3619-5p
- hsa-miR-4283
- hsa-miR-1343-5p
- hsa-miR-6726-5p
- hsa-miR-4644
- hsa-miR-6884-5p
- hsa-miR-484
- hsa-miR-3191-3p
- hsa-miR-6722-3p
- hsa-miR-7111-5p
- hsa-miR-194-3p
- hsa-miR-17-3p
- hsa-miR-4731-3p
- hsa-miR-330-3p
- hsa-miR-4441
- hsa-miR-16-5p
- hsa-miR-4498
- hsa-miR-6090
- hsa-miR-370-3p
- hsa-miR-6743-5p
- hsa-miR-7-5p
- hsa-miR-3144-5p
- hsa-miR-4728-5p
- hsa-miR-4446-3p
- hsa-miR-421
- hsa-miR-6856-5p
- hsa-miR-6798-5p
- hsa-miR-92a-3p
- hsa-miR-6870-5p
- hsa-miR-4688
- hsa-miR-320a-3p
- hsa-miR-296-3p
- hsa-miR-505-5p
- hsa-miR-761
- hsa-miR-1226-3p
- hsa-miR-626
- hsa-miR-6785-5p
- hsa-miR-4306
- hsa-miR-4270
- hsa-miR-634
- hsa-miR-6778-5p
- hsa-miR-6754-5p
- hsa-miR-6810-5p
- hsa-miR-920
- hsa-miR-4489

microRNA set: HSP90-CDC37 chaperone complex (GO:1990565)
